Organism: Homo sapiens
Source: Harmonizome dataset HPO Gene-Disease Associations
Set type: phenotype
Association: gene-phenotype associations by mapping disease genes to disease phenotypes
Measurement: association by data aggregation

Genes (47):
- BCOR (BCL6 corepressor)
- TBX5 (T-box transcription factor 5)
- KCNJ8 (potassium inwardly rectifying channel subfamily J member 8)
- TPM2 (tropomyosin 2)
- TBL2 (transducin beta like 2)
- CLIP2 (CAP-Gly domain containing linker protein 2)
- SEC23A (SEC23 homolog A, COPII component)
- EFNB1 (ephrin B1)
- SEMA3E (semaphorin 3E)
- GDF6 (growth differentiation factor 6)
- HHAT (hedgehog acyltransferase)
- LIMK1 (LIM domain kinase 1)
- FLNA (filamin A)
- ELN (elastin)
- DYM (dymeclin)
- RBM8A (RNA binding motif protein 8A)
- RNU4ATAC (RNA, U4atac small nuclear)
- GDF3 (growth differentiation factor 3)
- IRX5 (iroquois homeobox 5)
- LMNA (lamin A/C)
- PTCH1 (patched 1)
- GTF2I (general transcription factor IIi)
- RECQL4 (RecQ like helicase 4)
- ORC1 (origin recognition complex subunit 1)
- SUFU (SUFU negative regulator of hedgehog signaling)
- HSPG2 (heparan sulfate proteoglycan 2)
- GTF2IRD1 (GTF2I repeat domain containing 1)
- GSC (goosecoid homeobox)
- CHST3 (carbohydrate sulfotransferase 3)
- EYA1 (EYA transcriptional coactivator and phosphatase 1)
- LMX1B (LIM homeobox transcription factor 1 beta)
- TRPV4 (transient receptor potential cation channel subfamily V member 4)
- FIG4 (FIG4 phosphoinositide 5-phosphatase)
- RFC2 (replication factor C subunit 2)
- MEOX1 (mesenchyme homeobox 1)
- ATP7A (ATPase copper transporting alpha)
- PTCH2 (patched 2)
- PIEZO2 (piezo type mechanosensitive ion channel component 2)
- NAA10 (N-alpha-acetyltransferase 10, NatA catalytic subunit)
- ABCC9 (ATP binding cassette subfamily C member 9)
- B3GAT3 (beta-1,3-glucuronyltransferase 3)
- TNNT1 (troponin T1, slow skeletal type)
- CHD7 (chromodomain helicase DNA binding protein 7)
- SCARF2 (scavenger receptor class F member 2)
- BAZ1B (bromodomain adjacent to zinc finger domain 1B)
- MYH3 (myosin heavy chain 3)
- RUNX2 (RUNX family transcription factor 2)

Gene list: abnormality of the shoulder
An abnormality of the shoulder, which is defined as the structures surrounding the shoulder joint where the humerus attaches to the scapula. (Human Phenotype Ontology, HP_0003043)
Link: http://compbio.charite.de/hpoweb/showterm?id=HP:0003043
